internal thoracic artery
Mus musculus, Alliance of Genome Resources curated wild-type expression

Identifier: EMAPA:18617
Parent terms: is a artery
Aspect: anatomical structure

Genes expressed here (1):
- Acvrl1 (activin A receptor, type II-like 1): (TS27, knock-in reporter) PMID:12970115
